GO term: ADP-ribosylglutamate-[protein] hydrolase activity
Species: Homo sapiens
Database: Gene Ontology annotations
Description: Catalysis of the reaction: 5-O-(ADP-D-ribosyl)-L-glutamyl-[protein] + H2O = L-glutamyl-[protein] + ADP-D-ribose + H+.
Identifier: GO:0140293
Synonyms: ADP-ribosylglutamate hydrolase activity
Parent terms: is a hydrolase activity, hydrolyzing N-glycosyl compounds; is a catalytic activity, acting on a protein
Aspect: molecular function
Evidence codes: IBA biological aspect of ancestor; IDA direct assay; IEA electronic annotation

Genes annotated directly (3):
- MACROD1 (mono-ADP ribosylhydrolase 1): enables, IDA PMID:23474714; IBA; IEA
- MACROD2 (mono-ADP ribosylhydrolase 2): enables, IDA PMID:23474714; IBA; IEA
- OARD1 (O-acyl-ADP-ribose deacylase 1): enables, IDA PMID:23474714; IDA PMID:23481255; IBA; IEA
